Gene list: 3-Methylglutaconic Aciduria
Species: Homo sapiens
Database: Harmonizome dataset DisGeNET Gene-Disease Associations
Link: https://www.disgenet.org/browser/0/1/0/C0574083
Set type: disease
Association: gene-disease associations curated from genetic association studies
Measurement: genetic association by data aggregation from genome-wide association and other genetic association studies

Genes (52):
DES, TBX1, CSF3, LDB3, MEST, CUBN, AGK, KIF1B, TAFAZZIN, SERAC1, PGC, ECHS1, TMEM70, MGA, PNPLA2, SLC6A8, CAT, TIMM8A, HADHA, SPG7, ATRN, TIMM50, SUCLA2, ATAD3A, ACAD8,
DTNA, OPA3, ATP5F1D, MFN2, SLC25A21, HTRA2, ATPAF2, ZBTB18, POLG, ACADSB, MICOS13, DNAJC19, RYR1, ATP5F1E, PLA2G6, OPA1, CASP3, DHCR7, DMPK, FKBP1A, FXN, DMD, CASP8, CLPB, AUH,
PPARA, CLDN1
